Paenibacillus alvei: curated Gene Ontology annotations
Source: UniProt-GOA
Evidence codes: EXP inferred from experiment; IDA direct assay

extracellular region (cellular component, GO:0005576)
- alv (Alveolysin): located in, EXP PMID:6411708

host cell plasma membrane (cellular component, GO:0020002)
- alv: located in, EXP PMID:6411708

defense response to Gram-negative bacterium (biological process, GO:0050829)
- B3EWQ6 (Antimicrobial protein AN5-1): involved in, IDA PMID:23508455

defense response to Gram-positive bacterium (biological process, GO:0050830)
- B3EWQ6: involved in, IDA PMID:23508455
